Organism: Homo sapiens
Source: Harmonizome dataset Pathway Commons Protein-Protein Interactions
Set type: interacting protein
Association: protein-protein associations from low-throughput or high-throughput protein-protein interaction data
Measurement: association by data aggregation

Genes (42):
JUN, ASCC3, RARA, MED15, MED11, THRB, ESR1, TAF1, MED1, MED8, NCOA1, TBP, UBC, MED4, AR, MED10, RELA, ASCC2, PPARG, MED23, SRC, NR2F2, GTF2A1, EP300, CREBBP,
MED12, ASCC1, ESR2, MED24, MED28, NEK6, NFKB1, POLR2A, MED13, SHD, RXRA, PAX9, XBP1, MED17, MED27, RCOR1, MED25

Gene set: TRIP4
thyroid hormone receptor interactor 4.  (NCBI Entrez Gene Database, 9325)
Link: http://www.ncbi.nlm.nih.gov/gene/9325
